Organism: Homo sapiens
Source: Harmonizome dataset ClinVar Gene-Phenotype Associations
Set type: phenotype
Association: gene-phenotype associations by crowd-sourced curation
Measurement: genetic association by literature curation

Genes (1):
SLC16A2

Gene set: Allan-Herndon-Dudley syndrome
An X-linked disease that is caused by mutation in the gene encoding the monocarboxylate transporter-8 which alters the structure and function of the SLC16A2 protein which is then unable to transport the thyroid triiodothyronine (T3) hormone into nerve cells of the developing brain affecting normal brain development resulting in intellectual disability and problems with movement. (Human Disease Ontology, DOID_0050631)
Link: http://www.omim.org/entry/300523
